Cell type: Neural stem cell, Brain, Glioblastoma
Species: Homo sapiens
Database: CellMarker 2.0
Cell Ontology: CL:0000047
Papers: Integrated pharmaco-proteogenomics defines two subgroups in isocitrate dehydrogenase wild-type glioblastoma with prognostic and therapeutic opportunities. Nature communications 2020 (PMID 32620753) | The different role of YKL-40 in glioblastoma is a function of MGMT promoter methylation status. Cell death & disease 2020 (PMID 32820151) | Glioblastomas acquire myeloid-affiliated transcriptional programs via epigenetic immunoediting to elicit immune evasion. Cell 2021 (PMID 33857425)
Tissue: Brain
Condition: Glioblastoma

Marker genes (7):
- CD44 (CD44 molecule (IN blood group)): experiment (PMID 32620753)
- NESTIN: experiment (PMID 33857425)
- Vimentin: experiment (PMID 32620753)
- Nestin: experiment (PMID 32620753)
- VIM (vimentin): experiment (PMID 32620753)
- PROM1 (prominin 1): reported as CD133; experiment (PMID 32820151)
- SOX2 (SRY-box transcription factor 2): experiment (PMID 33857425)
